GO term: glucosamine kinase activity
Species: Drosophila melanogaster
Database: Gene Ontology annotations
Description: Catalysis of the reaction: ATP + D-glucosamine = ADP + D-glucosamine 6-phosphate + H+.
Identifier: GO:0047931
Parent terms: is a kinase activity; is a phosphotransferase activity, alcohol group as acceptor
Aspect: molecular function
Evidence codes: IDA direct assay

Genes annotated directly (2):
- Hex-A (Hexokinase A): enables, IDA PMID:6768723
- Hex-C (Hexokinase C): enables, IDA PMID:6768723
